# positive regulation of interferon-beta production

Organism: Bos taurus
Source: Gene Ontology annotations
Aspect: biological process
Evidence codes: IEA electronic annotation; ISS sequence or structural similarity

Any process that activates or increases the frequency, rate, or extent of interferon-beta production.

Genes annotated directly (5):
- HSP90AA1 (heat shock protein 90 alpha family class A member 1): involved in, ISS
- IRF3 (interferon regulatory factor 3): involved in, ISS; IEA
- POLR3A (RNA polymerase III subunit A): involved in, ISS
- POLR3C (RNA polymerase III subunit C): involved in, ISS; IEA
- TRIM56 (tripartite motif containing 56): involved in, ISS

Genes annotated directly: involved in, IEA; ISS (6):
POLR3D, TLR9, IRF1, POLR3F, DHX9, STING1

Genes annotated directly: involved in, IEA (13):
PTPN22, IFIH1, TLR8, IRF7, TLR7, TRIM65, IRF5, ISG15, RIGI, MAVS, HMGB2, TBK1, TLR3

Identifier: GO:0032728
Synonyms: positive regulation of IFN-beta production; up regulation of interferon-beta production; up-regulation of interferon-beta production; upregulation of interferon-beta production
Parent terms: is a positive regulation of type I interferon production; is a regulation of interferon-beta production
Regulates: positively regulates interferon-beta production
